Set: GOCC_BARR_BODY
Species: Homo sapiens
Database: MSigDB 2026.2.Hs, GO cellular component
Description: Barr body
Exact source: GO:0001740

Members (5):
FIRRE, LRIF1, MACROH2A1, MACROH2A2, SMCHD1
